Gene set: TG(18:3(9Z,12Z,15Z)/24:1(15Z)/18:4(6Z,9Z,12Z,15Z))
Species: Homo sapiens
Database: Harmonizome dataset HMDB Metabolites of Enzymes
Link: http://www.hmdb.ca/metabolites/HMDB55247
Set type: metabolite
Association: protein-metabolite associations by manual literature curation
Measurement: association by literature curation

Genes (34):
APOA1 APOA4 APOA5 APOB APOC3 APOE CD36 CEL CES1 CETP CPT1A CPT1B CPT2 DGAT1 DGAT2 LIPA LIPC LIPE LIPF LIPG LPL MGLL MOGAT1 MOGAT2 MOGAT3
MTTP P4HB PLB1 PNLIP PNLIPRP1 PNLIPRP2 PNPLA3 PNPLA4 SLC27A1
